Hapalochlaena maculosa: curated Gene Ontology annotations
Source: UniProt-GOA
Evidence codes: ISS sequence or structural similarity

mitochondrial inner membrane (cellular component, GO:0005743)
- COI (Cytochrome c oxidase subunit 1): located in, ISS

cytochrome-c oxidase activity (molecular function, GO:0004129)
- COI: enables, ISS
